GO term: cell periphery
Species: Sus scrofa
Database: Gene Ontology annotations
Description: The broad region around and including the plasma membrane of a cell, encompassing the cell cortex (inside the cell), the plasma membrane, and any external encapsulating structures.
Identifier: GO:0071944
Parent terms: is a cellular anatomical structure
Child terms with annotated genes: plasma membrane (5586); cell cortex (223)
Aspect: cellular component
Further genes annotated only to more specific terms: 5627
Evidence codes: IBA biological aspect of ancestor; IEA electronic annotation; ISS sequence or structural similarity

Genes annotated directly (12):
- BAX (BCL2 associated X, apoptosis regulator): colocalizes with, IEA
- CD2AP (CD2 associated protein): is active in, IEA
- CIB2 (calcium and integrin binding family member 2): is active in, IBA
- CLU (clusterin): colocalizes with, IEA
- ITGB1BP1 (integrin subunit beta 1 binding protein 1): is active in, IBA | located in, IEA
- NME2 (NME/NM23 nucleoside diphosphate kinase 2): located in, ISS
- NPHS1 (NPHS1 adhesion molecule, nephrin): is active in, IEA
- NPHS2 (NPHS2 stomatin family member, podocin): is active in, IEA
- RHOA (ras homolog family member A): located in, ISS; IEA
- SMPD2 (sphingomyelin phosphodiesterase 2): is active in, IBA
- SNORC (secondary ossification center associated regulator of chondrocyte maturation): is active in, IBA | located in, IEA
- THSD1 (thrombospondin type 1 domain containing 1): is active in, IBA

Genes annotated directly: located in, IEA (54):
- CDC42 (cell division cycle 42)
- KRT8 (keratin 8)
- EZR (ezrin)
- SLITRK6 (SLIT and NTRK like family member 6)
- ODAM (odontogenic, ameloblast associated)
- FERMT1 (FERM domain containing kindlin 1)
- AXIN1 (axin 1)
- SLC24A4 (solute carrier family 24 member 4)
- GMFG (glia maturation factor gamma)
- KRT18 (keratin 18)
- EXOC2 (exocyst complex component 2)
- ORAI1 (ORAI calcium release-activated calcium modulator 1)
- FYN (FYN proto-oncogene, Src family tyrosine kinase)
- PTPRC (protein tyrosine phosphatase receptor type C)
- PRKCE (protein kinase C epsilon)
- TSPAN18 (tetraspanin 18)
- A0A8W4FHM2
- EPPK1 (epiplakin 1)
- PGCKA1 (PDCD10 and GCKIII kinases associated 1)
- SLC24A3 (solute carrier family 24 member 3)
- FUT4 (fucosyltransferase 4)
- KDR (kinase insert domain receptor)
- PECAM1 (platelet and endothelial cell adhesion molecule 1)
- KRT17
- SLC2A13 (solute carrier family 2 member 13)
- SLC12A5 (solute carrier family 12 member 5)
- LYVE1 (lymphatic vessel endothelial hyaluronan receptor 1)
- CHRNA2 (cholinergic receptor nicotinic alpha 2 subunit)
- KRT19 (keratin 19)
- NKD2 (NKD inhibitor of WNT signaling pathway 2)
- SLC12A2 (solute carrier family 12 member 2)
- INHBB (inhibin subunit beta B)
- RAC3 (Rac family small GTPase 3)
- SLC8A1 (solute carrier family 8 member A1)
- PLEKHH2 (pleckstrin homology, MyTH4 and FERM domain containing H2)
- ANK1 (ankyrin 1)
- STK26 (serine/threonine kinase 26)
- ITGA3 (integrin subunit alpha 3)
- NOTCH1 (notch receptor 1)
- TACR1 (tachykinin receptor 1)
- TUBB3 (tubulin beta 3 class III)
- SLC1A3 (solute carrier family 1 member 3)
- CD34 (CD34 molecule)
- ARHGEF5 (Rho guanine nucleotide exchange factor 5)
- TACR3 (tachykinin receptor 3)
- CTNNB1 (catenin beta 1)
- CIB1 (calcium and integrin binding 1)
- EFNA5 (ephrin A5)
- EXOC8 (exocyst complex component 8)
- MAGI1 (membrane associated guanylate kinase, WW and PDZ domain containing 1)
- DBN1 (drebrin 1)
- VANGL2 (VANGL planar cell polarity protein 2)
- NOX4 (NADPH oxidase 4)
- FBLIM1 (filamin binding LIM protein 1)
